GO term: myosin I binding
Species: Canis lupus familiaris
Database: Gene Ontology annotations
Description: Binding to a class I myosin; myosin I heavy chains are single-headed, possess tails of various lengths, and do not self-associate into bipolar filaments.
Identifier: GO:0017024
Parent terms: is a myosin binding
Aspect: molecular function
Evidence codes: IEA electronic annotation

Genes annotated directly (1):
- PYCARD (PYD and CARD domain containing): enables, IEA
